Organism: Homo sapiens
Source: Rat Genome Database disease ontology annotations
Evidence codes: EXP inferred from experiment; IAGP association of genotype and phenotype; ISS sequence or structural similarity

Genes annotated directly (3):
- FKBP1A (FKBP prolyl isomerase 1A): ISS from MouseDO
- MEST (mesoderm specific transcript): ISS from MouseDO
- TAFAZZIN (tafazzin, phospholipid-lysophospholipid transacylase): EXP from CTD PMID:18430085; IAGP from ClinVar; IAGP from OMIM; 29 more

Disease: Barth syndrome
A 3-methylglutaconic aciduria that is characterized by dilated cardiomyopathy with endocardial fibroelastosis, a predominantly proximal skeletal myopathy, growth retardation, neutropenia, and organic aciduria, particularly excess of 3-methylglutaconic acid and that has material basis in mutation in the tafazzin gene on chromosome Xq28.
Identifier: DOID:0050476
Synonyms: 3 methylglutaconicaciduria type 2; 3-methylglutaconic aciduria type 2; 3-Methylglutaconicaciduria Type II; 3-methylglutaconic aciduria type II; BTHS; cardioskeletal myopathy-neutropenia syndrome
Parent terms: is a 3-methylglutaconic aciduria; is a X-linked recessive disease; is a congenital heart disease; is a syndrome; is a lipid metabolism disorder; is a Multiple Abnormalities
